GO term: negative regulation of transmembrane receptor protein serine/threonine kinase signaling pathway
Species: Xenopus tropicalis
Database: Gene Ontology annotations
Description: Any process that decreases the rate, frequency, or extent of the series of molecular signals generated as a consequence of a transmembrane receptor serine/threonine kinase binding to its physiological ligand.
Identifier: GO:0090101
Synonyms: negative regulation of transmembrane receptor protein serine/threonine kinase signalling pathway
Parent terms: is a negative regulation of signal transduction; is a regulation of transmembrane receptor protein serine/threonine kinase signaling pathway
Regulates: negatively regulates cell surface receptor protein serine/threonine kinase signaling pathway
Child terms with annotated genes: negative regulation of transforming growth factor beta receptor signaling pathway (8); negative regulation of BMP signaling pathway (23); negative regulation of activin receptor signaling pathway (6)
Aspect: biological process
Evidence codes: IEA electronic annotation

Genes annotated directly (1):
- ints9 (integrator complex subunit 9): acts upstream of or within, IEA

Further genes annotated to more specific terms (33):
- gpr155 (G protein-coupled receptor 155)
- dand5 (DAN domain family member 5, BMP antagonist)
- pou5f3.2 (POU class 5 homeobox 3, gene 2)
- ski (SKI proto-oncogene)
- skor1 (SKI family transcriptional corepressor 1)
- skor2 (SKI family transcriptional corepressor 2)
- spart (spartin)
- fstl3 (follistatin like 3)
- chrdl2 (chordin like 2)
- nog4 (noggin 4)
- strap (serine/threonine kinase receptor associated protein)
- vwc2 (von Willebrand factor C domain containing 2)
- lemd3 (LEM domain containing 3)
- vwc2l.2 (von Willebrand factor C domain-containing protein 2-like, gene 2)
- usp15 (ubiquitin specific peptidase 15)
- pmepa1 (prostate transmembrane protein, androgen induced 1)
- bcl9l (B cell CLL/lymphoma 9 like)
- chrd (chordin, gene 1)
- bambi (BMP and activin membrane-bound inhibitor)
- sostdc1 (sclerostin domain containing 1)
- ldlrad4 (low density lipoprotein receptor class A domain containing 4)
- smurf2 (SMAD specific E3 ubiquitin protein ligase 2)
- rspo2 (R-spondin 2)
- irx1 (iroquois homeobox 1)
- nog (noggin)
- chrdl1 (chordin-like 1)
- fst (follistatin)
- nog2 (noggin 2)
- cer1 (cerberus 1, DAN family BMP antagonist)
- vwc2l (von Willebrand factor C domain containing protein 2 like)
- smurf1 (SMAD specific E3 ubiquitin protein ligase 1)
- pou5f3.3 (POU class 5 homeobox 3, gene 3)
- skil (SKI-like proto-oncogene)
